Transcription factor: UTF1 (undifferentiated embryonic cell transcription factor 1)
Species: Homo sapiens
Database: TFLink, small- and large-scale evidence

Targets (1):
CDKN1B
